# MT1JP

Organism: Homo sapiens
Source: miEAA, NPInter mature

microRNAs (3):
- hsa-miR-214-5p
- hsa-miR-92a-1-5p
- hsa-miR-92a-3p
